Organism: Homo sapiens
Source: KEA3, STRING.bind library
Content: physical partners from STRING

Interacting proteins (24):
A1BG-AS1 BIRC6 CASK CDC42 DLG5 DVL1 DVL2 DVL3 FMNL1 GRID2IP IGDCC3 KIF14 KIF16B LNX1 MAGI3 PATJ PDZD2 RAC1 RAC2 RAC3 RHOA RHOB RHOC SGK3

Kinase: CDC42BPG (CDC42 binding protein kinase gamma)
